Organism: Xenopus laevis
Source: Gene Ontology annotations
Aspect: molecular function
Evidence codes: IEA electronic annotation

Genes annotated directly (1):
- carnmt1.S: enables, IEA

GO term: carnosine N-methyltransferase activity
Catalysis of the reaction: S-adenosyl-L-methionine + carnosine = S-adenosyl-L-homocysteine + anserine + H+.
Identifier: GO:0030735
Parent terms: is a S-adenosylmethionine-dependent methyltransferase activity
